Set: Migraine Disorders
Species: Homo sapiens
Database: Enrichr library PhenGenI Association 2021
Set type: genes mapped to variants associated with a trait
Resource: https://www.ncbi.nlm.nih.gov/gap/phegeni

Genes (235):
ABHD17AP3, ACKR5, ACTN4, ADAM28, ADAMTSL4, ADARB2, ADRA1B, AGBL1-AS1, AJAP1, ARL15, ARMS2, ASAP1, ASTN2, ATF7, ATP7BP1, BAZ1B, BICC1, C10orf88, CARF, CASZ1, CBLN4, CCDC137P1, CCM2L, CCT7P2, CDH13,
CDH4, CDKN2B-AS1, CFDP1, CKS1BP2, CNNM2, CNPY1, COX7B2, CTIF, CTNNA3, CYB5AP3, CYP2C19, DDX50P2, DELEC1, DIP2C-AS1, DOCK4, DSTN, EN2, EYA1, FALEC, FARP1, FAT1P1, FBN2, FBXO5, FECH, FGF23,
FGF6, FHAD1, FHL5, FOXP1, FRMD4A, FUT9, GAPDHP24, GBE1, GFRA1, GFRA2, GJA1, GLRX3, GPR26, HABP2, HAUS1, HCK, HDDC2, HEY2, HJURP, HMGB3P19, HNRNPA3P8, HNRNPKP3, HPSE2, IGLL1, IGSF9B,
INA, INHBA, INHBA-AS1, INPP5A, IRAG1, ITPK1-AS1, JAM3, JCAD, JPH3, KANK1, KATNBL1P4, KBTBD8, KCNK5, KLF10, KLF9, KRT8P21, KSR2, LARP4B, LEPROTL1, LIMCH1, LINC00052, LINC00474, LINC00595, LINC00707, LINC00709,
LINC00870, LINC01134, LOC101927066, LOC101927558, LOC101929660, LOC102723445, LRP1, LRRIQ3, LRRN3, LYZL1, MARCHF4, ME2P1, MEF2D, MIR378C, MIR3941, MIR4272, MIR4417, MIR4452, MIR4494, MIR4527, MIR4642, MIR4689, MIR5194, MIR629, MIR6870,
MMP17, MOG, MPPED2, MRPL37, MTND4P13, NASPP1, NBEA, NEDD4L, NGF, NLRP1, NPM1P6, NR2F2-AS1, NR3C1, NR3C1P1, NRP1, NSD1, ONECUT2, OR4C3, OR4S1, OTUD6B-AS1, PAPPA-AS1, PDK1P1, PHACTR1, PHF20, PLCE1,
PLCE1-AS1, POLD2P1, POU4F3, POU5F1P2, PRDM16, PRKG1, PSTK, PTPN13, PTPRD, RABGAP1L, RBMS3-AS2, RDH16, REST, RIPK2, RNA5SP272, RNA5SP299, RNF213, RPAP3, RPEL1, RPL12P4, RPL21P93, RPL9P15, RPL9P23, RPS15AP30, RPS17P11,
RPS26P39, RPS27AP4, RPS4XP18, RPS5P5, RPSAP40, RRBP1, RSU1, SBF1P1, SCN10A, SCN11A, SDR9C7, SESTD1, SFMBT2, SKOR2, SLC24A3, SLC25A5P7, SLC35D2, SMYD3, SNRPEP6, SNX24, SORBS1, SPINK2, STC1, STK10, SUCLG2P4,
SUGCT, SUMO2P1, SUPT3H, SUV39H2, SV2C, TAAR6, TAAR7P, TBXAS1, TCERG1, TFAM, TGFB1, TGFBR2, TMEM51-AS2, TMEM68, TMEM97P2, TRMT9B, TRPM3, TRPM8, TSPAN2, TUBB4BP7, UACA, UFL1, UNGP2, VSTM4, WAPL,
WASL, WDR12, WSCD1, YAP1, YWHAQP3, ZBTB10, ZDHHC6, ZMIZ1-AS1, ZMYND8, ZNF385B
